microRNA set: glycerophosphodiester phosphodiesterase activity (GO:0008889)
Species: Mus musculus
Database: miEAA, GO Annotations indirect mature

microRNAs (16):
mmu-miR-1195, mmu-miR-122-5p, mmu-miR-219a-5p, mmu-miR-301b-3p, mmu-miR-32-5p, mmu-let-7b-5p, mmu-miR-19b-3p, mmu-miR-665-3p, mmu-miR-30e-5p, mmu-miR-804, mmu-miR-144-3p, mmu-miR-3970, mmu-miR-466i-3p, mmu-miR-690, mmu-miR-3089-5p, mmu-miR-128-3p
